Axon Development (GO:0061564)
Homo sapiens, Enrichr library GO Biological Process 2026

Set type: genes annotated to a Gene Ontology biological process
Resource: http://www.geneontology.org/

Genes (119):
ACTB ACTBL2 ACTG1 ACTL8 ADGRB1 AFG3L2 AMIGO1 ANK3 APBB1 APLP1 APLP2 APP ARHGAP35 ATL1 ATOH1 ATOH7 BAIAP2 BHLHA15 BHLHE22 BHLHE23 BRSK1 BRSK2 CAMSAP2 CCK CDHR2
CDK5 CDK5R1 CELSR1 CELSR2 CELSR3 CNTN4 CRTAC1 CSPG5 CTNNA2 DCC DCHS2 DHFR DOCK7 DRD2 DSCAML1 EFNA5 EPHA5 EPHB2 EPHB3 FAT4 FGFR2 FOLR1 GPM6B GRM7 ISL1
ISL2 KLF7 L1CAM LLGL1 MAP1A MAP1B MAP1S MAP7D2 MAPK8IP3 MAPT MARK2 MGARP MTR NEFH NEUROD1 NEUROD2 NEUROD4 NEUROD6 NEUROG1 NEUROG2 NEUROG3 NMNAT2 NRCAM NREP NTNG1
NTNG2 OLIG1 OLIG2 OLIG3 PAK3 PARD3 PARD6B PAX2 PLP1 PLPPR4 POTEE POTEF POTEI POTEJ POU4F1 RAB10 RAB3A RAB8A RTN4 RTN4RL1 RTN4RL2 RYK S100A6 S100B SEMA5A
SHTN1 SLC25A46 SLITRK1 SLITRK2 SLITRK3 SLITRK4 SLITRK5 SLITRK6 SMN1 SPG11 SPTBN4 SSNA1 SVBP TAOK2 TRIM46 VASH2 WNT7A ZDHHC17 ZPR1
